negative regulation of chemokine (C-X-C motif) ligand 2 production
Macaca mulatta, Gene Ontology annotations

Any process that stops, prevents or reduces the frequency, rate or extent of chemokine (C-X-C motif) ligand 2 production.

Identifier: GO:2000342
Synonyms: negative regulation of CXCL2 production; negative regulation of MIP-2 production; negative regulation of MIP2 production; negative regulation of SCYB2 production
Parent terms: is a negative regulation of chemokine production; is a regulation of chemokine (C-X-C motif) ligand 2 production
Regulates: negatively regulates chemokine (C-X-C motif) ligand 2 production
Aspect: biological process
Evidence codes: IEA electronic annotation

Genes annotated directly (3):
- OAS3 (2'-5'-oligoadenylate synthetase 3): involved in, IEA
- KLF4 (KLF transcription factor 4): involved in, IEA
- OAS1 (2'-5'-oligoadenylate synthetase 1): involved in, IEA
